Disease: neurodevelopmental disorder with microcephaly, epilepsy, and brain atrophy
Species: Saccharomyces cerevisiae S288C
Database: Alliance of Genome Resources disease annotations
Description: An autosomal recessive intellectual developmental disorder characterized by global developmental delay, severe intellectual disability with poor or absent speech and autistic stereotypic behaviors, microcephaly, early-onset generalized seizures, and hypotonia that has material basis in homozygous mutation in the TRAPPC6B gene on chromosome 14q21.
Identifier: DOID:0060934
Synonyms: NEDMEBA; TRAPPC6B-RELATED CONDITION; TRAPPC6B-RELATED NEURODEVELOPMENTAL DISORDER
Parent terms: is a autosomal recessive intellectual developmental disorder
Evidence codes: IEA electronic annotation

Associated genes (1):
- TRS33 (Trs33p): implicated via orthology, IEA based on TRAPPC6B (Hsa), Trs33 (Dme)
